Organism: Homo sapiens
Source: Alliance of Genome Resources disease annotations
Evidence codes: IAGP association of genotype and phenotype; IEA electronic annotation

Associated genes (2):
- KANSL1 (KAT8 regulatory NSL complex subunit 1): implicated via orthology, IEA based on Kansl1 (Mmu), nsl1 (Dme) | implicated, IAGP
- KANSL1L (KAT8 regulatory NSL complex subunit 1 like): implicated via orthology, IEA based on nsl1 (Dme)

Disease: Koolen de Vries syndrome
A syndrome that is characterized by developmental delay, intellectual disability, muscle weakness (hypotonia), epilepsy, distinctive facial features and congenital malformations of the heart, urogenital tract and the central nervous system, and has material basis in either a chromosome 17 (17q21.31) microdeletion or a mutation in the KANSL1-gene.
Identifier: DOID:0050880
Synonyms: 17q21.31 deletion syndrome; 17q21.31 microdeletion syndrome; chromosome 17q21.31 deletion syndrome; Chromosome 17q21.31 Microdeletion Syndrome; KANSL1-related condition; KANSL1-related intellectual disability syndrome
Parent terms: is a autosomal dominant intellectual developmental disorder; is a chromosomal deletion syndrome; is a Multiple Abnormalities
